negative regulation of anion channel activity (GO:0010360)
Mus musculus, miEAA, GO Annotations indirect mature

microRNAs (13):
mmu-miR-223-3p mmu-miR-297b-3p mmu-miR-3086-3p mmu-miR-362-5p mmu-miR-466a-3p mmu-miR-466d-3p mmu-miR-466e-3p mmu-miR-466n-3p mmu-miR-467g mmu-miR-494-3p mmu-miR-669f-3p mmu-miR-669m-3p mmu-miR-741-3p
